# regulation of macrophage activation

Organism: Canis lupus familiaris
Source: Gene Ontology annotations
Aspect: biological process
Evidence codes: IBA biological aspect of ancestor; IEA electronic annotation

Any process that modulates the frequency or rate of macrophage activation.

Genes annotated directly (4):
- CD84 (CD84 molecule): involved in, IEA
- MFHAS1 (multifunctional ROCO family signaling regulator 1): involved in, IEA
- MYO18A (myosin XVIIIA): involved in, IEA
- SHPK (sedoheptulokinase): involved in, IBA; IEA

Further genes annotated to more specific terms (21):
- A0A8I3Q0E9
- A0A8I3Q0X8
- BPI (bactericidal permeability increasing protein)
- CD200 (CD200 molecule)
- CST7 (cystatin F)
- HAVCR2 (hepatitis A virus cellular receptor 2)
- IL13 (interleukin 13)
- IL33 (interleukin 33)
- IL4R (interleukin 4 receptor)
- KARS1 (lysyl-tRNA synthetase 1)
- LBP (lipopolysaccharide binding protein)
- NR1D1 (nuclear receptor subfamily 1 group D member 1)
- SPHK1 (sphingosine kinase 1)
- SYT11 (synaptotagmin 11)
- TAFA3 (TAFA chemokine like family member 3)
- THBS1 (thrombospondin 1)
- TLR4 (toll like receptor 4)
- TNIP2 (TNFAIP3 interacting protein 2)
- TREM2 (triggering receptor expressed on myeloid cells 2)
- VSIG4 (V-set and immunoglobulin domain containing 4)
- WNT5A (Wnt family member 5A)

Identifier: GO:0043030
Synonyms: regulation of macrophage polarization
Parent terms: is a regulation of leukocyte activation
Regulates: regulates macrophage activation
Child terms with annotated genes: negative regulation of macrophage activation (8); positive regulation of macrophage activation (14); regulation of microglial cell activation (6)
